ME1 (Homo sapiens): relations recorded in MSigDB transcription factor motif sets

ME1 has its expression controlled by HSF1; HSF2; NR3C1; ZEB1.